3'-tyrosyl-DNA phosphodiesterase activity
Caenorhabditis elegans, Gene Ontology annotations

Catalysis of the hydrolysis of 3'-phosphotyrosyl groups formed as covalent intermediates (in DNA backbone breakage) between DNA topoisomerase I and DNA.

Identifier: GO:0017005
Parent terms: is a tyrosyl-DNA phosphodiesterase activity
Aspect: molecular function
Evidence codes: IBA biological aspect of ancestor; IDA direct assay

Genes annotated directly (2):
- apn-1 (Apurinic-apyrimidinic endonuclease): enables, IDA PMID:22819077
- tdpo-1 (Tyrosyl-DNA phosphodiesterase 1;UBC core domain-containing protein;putative tyrosyl-DNA phosphodiesterase): enables, IBA
